# Papilledema

Organism: Homo sapiens
Source: Enrichr library Rare Diseases GeneRIF ARCHS4 Predictions
Set type: genes associated with a disease
Resource: https://www.ncbi.nlm.nih.gov/gene/about-generif

Genes (200):
COL5A1, SLC22A17, CDK18, CLIP3, CADM4, RUSC2, CSRP1, SERPINH1, CARNS1, LRP1, ANGPTL2, ABCA2, MINK1, APP, ZC3H7B, NLGN2, ARHGEF11, ADD1, AQP1, COL6A2, DCHS1, MTCL2, SPOCK1, NBL1, ARHGEF17,
ATP1A2, MPRIP, EVC, PTPRS, QKI, LAMB1, NEO1, IGSF8, AGAP1, MRC2, TIMP2, PLEKHM2, SELENON, APLP1, GPRC5B, FMNL2, ARHGAP35, HEG1, FKBP10, ADGRB2, PLEKHB1, PRRC2B, KIRREL1, EMILIN1, DAAM2,
AQP4, BCL2L2, TNS2, ABL1, LPAR1, ZCCHC24, PHLDB1, GNB1, SCARA3, LTBP3, KIF1A, MAPK4, SEPTIN5, FGF1, ZNF358, PLPP3, AHCYL1, MAG, FGFR1, LGI3, DNAJB2, LYNX1, MBP, MAP1A, KANK2,
FAM168A, NFASC, ACAP3, SEPTIN8, PLXNB3, MAPK8IP1, NCS1, BGN, DTNA, BRSK1, FBLN2, COL6A3, THY1, PCOLCE, NACC2, KCNJ10, ARHGEF25, PCDHGC3, ZBTB47, AEBP1, DYNC1LI2, SNX33, BACE1, DST, ABR,
ATP1B2, CERCAM, PAQR6, EPAS1, NRXN2, DAB2IP, THRA, MTURN, AK5, EPB41L1, SDC3, GDI1, ADORA1, EFEMP2, CDC42BPB, TSPAN9, MAPRE3, HAPLN2, TOM1L2, CNTNAP1, DIRAS1, SYT11, DDR2, PRRX1, SASH1,
MXRA7, VASN, TLN2, ATN1, CTIF, COL16A1, RPS6KA2, NFE2L1, NFIX, GABBR1, RTN4, HIPK2, NRBP2, COL6A1, CIC, HTRA1, SLC25A23, DNM1, PLEKHG5, TRIO, TTYH3, CLIP2, CADM3, CORO2B, DLG4,
ZBTB4, PTPRM, C1R, MTSS2, SKI, COL1A2, KIF1B, PDGFRB, PIP5K1C, JCAD, MEGF8, SPTBN4, DKK3, SCARB2, SPTAN1, DCTN1, GNAO1, ADGRA2, SORT1, NDST1, SLC12A4, PACS2, LRIG1, MAP4, FAM131B,
PDZD4, LAMC1, SEPTIN4, CD81, TPPP, GPC1, B3GAT1, NFATC4, FSTL1, SPTBN1, SH3PXD2A, MMP14, LTBP2, S100B, ATP2B4, OLFM2, TEF, LAMB2, MAPK8IP3, MXRA8, SCRN1, PKD1, NDRG2, ARHGAP21, CNOT12
